Organism: Homo sapiens
Source: MSigDB 2026.2.Hs, GO biological process

Members (18):
NEFL, PAFAH1B1, MAP1A, RUFY4, MGARP, KIF5A, KIF5B, KIF1A, ACTR10, TMEM108, HAP1, RUFY3, KIF1C, KIF1B, DLG2, DST, DYNC1H1, SOD1

Gene list: GOBP_RETROGRADE_AXONAL_TRANSPORT
retrograde axonal transport
Exact source: GO:0008090
